HCFC1
Homo sapiens, miEAA, miRTarBase mature

microRNAs (57):
hsa-let-7b-5p, hsa-miR-1228-5p, hsa-miR-1296-5p, hsa-miR-149-5p, hsa-miR-183-5p, hsa-miR-193b-3p, hsa-miR-222-3p, hsa-miR-23a-3p, hsa-miR-3616-5p, hsa-miR-4311, hsa-miR-4433b-3p, hsa-miR-4480, hsa-miR-4662a-5p, hsa-miR-4691-5p, hsa-miR-4706, hsa-miR-4722-3p, hsa-miR-4731-5p, hsa-miR-4749-5p, hsa-miR-4781-5p, hsa-miR-4795-5p, hsa-miR-484, hsa-miR-541-3p, hsa-miR-548ac, hsa-miR-548ae-3p, hsa-miR-548ah-3p,
hsa-miR-548aj-3p, hsa-miR-548am-3p, hsa-miR-548aq-3p, hsa-miR-548bb-3p, hsa-miR-548d-3p, hsa-miR-548h-3p, hsa-miR-548j-3p, hsa-miR-548x-3p, hsa-miR-548z, hsa-miR-5589-5p, hsa-miR-5681a, hsa-miR-573, hsa-miR-615-3p, hsa-miR-654-5p, hsa-miR-6727-3p, hsa-miR-6731-5p, hsa-miR-6739-5p, hsa-miR-6752-3p, hsa-miR-6756-5p, hsa-miR-6766-5p, hsa-miR-6777-5p, hsa-miR-6792-3p, hsa-miR-6804-5p, hsa-miR-6820-5p, hsa-miR-6825-5p,
hsa-miR-6889-5p, hsa-miR-7106-5p, hsa-miR-766-5p, hsa-miR-8085, hsa-miR-885-3p, hsa-miR-92a-3p, hsa-miR-92b-5p
